poikiloderma with neutropenia
Rattus norvegicus, Rat Genome Database disease ontology annotations

A skin disease characterized by poikiloderma, hyperkeratotic nails, generalized hyperkeratosis on palms and soles, neutropenia, short stature, and recurrent pulmonary infections and has material basis in mutation in the C16ORF57 gene on chromosome 16q13.

Identifier: DOID:0060551
Synonyms: Navajo immune deficient poikiloderma; Navajo poikiloderma; PN; poikiloderma with neutropenia, Clericuzio-type; USB1-related condition
Parent terms: is a autosomal recessive disease; is a neutropenia; is a Skin Abnormalities; is a Genetic Skin Diseases
Evidence codes: ISO sequence orthology

Genes annotated directly (1):
- Usb1 (U6 snRNA biogenesis phosphodiesterase 1): ISO from CTD; ISO from OMIM; ISO from ClinVar PMID:16199547
